Organism: Homo sapiens
Source: miEAA, miRTarBase mature

microRNAs (50):
hsa-miR-5196-5p, hsa-miR-92b-3p, hsa-miR-222-3p, hsa-miR-3179, hsa-miR-3144-5p, hsa-miR-6753-5p, hsa-miR-18a-3p, hsa-miR-6783-5p, hsa-miR-874-5p, hsa-miR-877-3p, hsa-miR-4747-5p, hsa-miR-7106-5p, hsa-miR-484, hsa-miR-556-3p, hsa-miR-1303, hsa-miR-423-5p, hsa-let-7b-5p, hsa-miR-4316, hsa-miR-4271, hsa-miR-760, hsa-miR-6780b-5p, hsa-miR-4723-5p, hsa-miR-605-5p, hsa-miR-1180-3p, hsa-miR-5698,
hsa-miR-193b-3p, hsa-miR-501-5p, hsa-miR-6870-5p, hsa-let-7c-5p, hsa-miR-615-3p, hsa-miR-4716-3p, hsa-miR-3202, hsa-miR-218-5p, hsa-miR-4725-3p, hsa-miR-6825-5p, hsa-miR-765, hsa-miR-6089, hsa-miR-744-5p, hsa-let-7e-5p, hsa-miR-93-3p, hsa-miR-7111-5p, hsa-miR-5008-5p, hsa-miR-25-3p, hsa-miR-106a-5p, hsa-miR-500a-5p, hsa-miR-4779, hsa-miR-331-3p, hsa-miR-6794-5p, hsa-miR-296-3p, hsa-miR-330-5p

microRNA set: PRRC2A
